# GLI1

Organism: Homo sapiens
Source: miEAA, miRTarBase mature

microRNAs (6):
hsa-miR-326, hsa-miR-324-5p, hsa-miR-133b, hsa-miR-202-3p, hsa-miR-125b-5p, hsa-miR-335-5p
